Relations of Homo sapiens CCDC71 in curated interaction databases, through Pathway Commons

CCDC71 interacts with ACACA (BioGRID) [PMID 33961781]; AGGF1 (BioGRID) [PMID 33961781]; AKAP9 (BioGRID) [PMID 33961781]; APC (BioGRID) [PMID 33961781]; ATRX (BioGRID) [PMID 34780483]; CBX1 (BioGRID) [PMID 34780483]; CBX3 (BioGRID) [PMID 34780483]; CBX5 (BioGRID) [PMID 34780483]; CCDC71L (BioGRID) [PMID 34780483]; CDCA8 (BioGRID) [PMID 34780483]; CMTR1 (BioGRID) [PMID 33961781]; EED (BioGRID) [PMID 24457600]; EZH2 (BioGRID) [PMID 34780483]; FLYWCH1 (BioGRID) [PMID 34780483]; FRYL (BioGRID) [PMID 33961781]; FYCO1 (BioGRID) [PMID 33961781]; GTF2F1 (BioGRID) [PMID 33961781]; H2AZ1 (BioGRID) [PMID 34780483]; H2BC21 (BioGRID) [PMID 35271311]; H2BC26 (BioGRID) [PMID 34780483]; H2BC9 (IntAct) [PMID 30021884]; H3-3A (BioGRID) [PMID 17403666, 34780483]; H3-3B (BioGRID) [PMID 17403666, 34780483]; HDAC1 (IntAct/BioGRID) [PMID 28514442, 33961781, 34780483]; HDAC2 (BioGRID) [PMID 34780483].
CCDC71 interacts with HEXIM1 (BioGRID) [PMID 33961781]; HMGA1 (BioGRID) [PMID 34780483]; HNRNPH1 (BioGRID) [PMID 26760575]; ITPKC (BioGRID) [PMID 33961781]; IWS1 (BioGRID) [PMID 33961781]; KIF18B (BioGRID) [PMID 34780483]; KRT8 (IntAct/BioGRID) [PMID 30021884]; MAP1A (BioGRID) [PMID 33961781]; MTA1 (BioGRID) [PMID 34780483]; MTA2 (BioGRID) [PMID 34780483]; MTA3 (BioGRID) [PMID 34780483]; MTMR4 (BioGRID) [PMID 33961781]; NAP1L4 (BioGRID) [PMID 34780483]; NES (BioGRID) [PMID 33961781]; NID2 (BioGRID) [PMID 33961781]; NR2C2 (BioGRID) [PMID 30463901]; NSD2 (BioGRID) [PMID 34780483]; NSD3 (BioGRID) [PMID 34780483]; PACSIN2 (BioGRID) [PMID 33961781]; PPID (BioGRID) [PMID 33961781]; PRKAR2B (BioGRID) [PMID 33961781]; RABL6 (BioGRID) [PMID 33961781]; RBBP4 (BioGRID) [PMID 34780483]; RBBP7 (IntAct/BioGRID) [PMID 26186194, 28514442, 33961781]; SETD2 (BioGRID) [PMID 33961781].
CCDC71 interacts with SSB (IntAct/BioGRID) [PMID 30021884]; SSRP1 (BioGRID) [PMID 35271311]; SUPT4H1 (BioGRID) [PMID 33961781]; SUPT5H (BioGRID) [PMID 33961781]; SUPT6H (BioGRID) [PMID 33961781]; TCP1 (IntAct/BioGRID) [PMID 30021884]; TIPARP (BioGRID) [PMID 35439318]; UNC13B (BioGRID) [PMID 33961781]; WDHD1 (BioGRID) [PMID 33961781]; WDR76 (BioGRID) [PMID 34780483]; WIZ (BioGRID) [PMID 34780483]; XPC (BioGRID) [PMID 34780483]; YTHDC1 (BioGRID) [PMID 34048709]; ZMAT2 (BioGRID) [PMID 34780483]; ZNF174 (BioGRID) [PMID 34780483]; ZNF512 (BioGRID) [PMID 34780483]; ZNF512B (BioGRID) [PMID 34780483]; ZNF536 (BioGRID) [PMID 34780483]; ZNF644 (BioGRID) [PMID 34780483]; ZNF655 (BioGRID) [PMID 34780483].